Disease: mouth disease
Species: Mus musculus
Database: Alliance of Genome Resources disease annotations
Description: A gastrointestinal system disease that is located in the mouth.
Identifier: DOID:403
Synonyms: mouth diseases
Parent terms: is a sensory system disease; is a gastrointestinal system disease; is a Stomatognathic Diseases
Child terms with annotated genes: oral cavity carcinoma in situ (1); dental radicular dysplasia (1); mucositis (9); salivary gland disease (75); tooth disease (124); tongue disease (62); Behcet's disease (87); facial nerve disease (39); periodontal disease (107); oral submucous fibrosis (15); Mouth Abnormalities (77); Mouth Neoplasms (151); lip disease (100); stomatitis (31); oral mucosa leukoplakia (17)
Further genes annotated only to more specific terms: 513
Evidence codes: IEA electronic annotation

Associated genes (49):
- Kif4 (kinesin family member 4): implicated via orthology, IEA based on KIF4A (Hsa)
- Il1a (interleukin 1 alpha): marker via orthology, IEA based on IL1A (Hsa)
- Il6 (interleukin 6): marker via orthology, IEA based on IL6 (Hsa)
- Dnmt1 (DNA methyltransferase 1): marker via orthology, IEA based on DNMT1 (Hsa)
- Sod2 (superoxide dismutase 2, mitochondrial): implicated via orthology, IEA based on SOD2 (Hsa)
- Ets1 (Ets proto-oncogene 1, transcription factor): marker via orthology, IEA based on Ets1 (Rno)
- Tlr4 (toll-like receptor 4): marker via orthology, IEA based on TLR4 (Hsa)
- Crp (C-reactive protein, pentraxin-related): marker via orthology, IEA based on Crp (Rno)
- Nat3 (N-acetyltransferase 3): implicated via orthology, IEA based on NAT2 (Hsa)
- Bmp4 (bone morphogenetic protein 4): marker via orthology, IEA based on BMP4 (Hsa)
- Ccr5 (C-C motif chemokine receptor 5): marker via orthology, IEA based on CCR5 (Hsa)
- Csf1 (colony stimulating factor 1 (macrophage)): implicated via orthology, IEA based on Csf1 (Rno)
- Erbb3 (erb-b2 receptor tyrosine kinase 3): marker via orthology, IEA based on Erbb3 (Rno)
- Hspd1 (heat shock protein 1 (chaperonin)): marker via orthology, IEA based on HSPD1 (Hsa)
- Il2 (interleukin 2): implicated via orthology, IEA based on IL2 (Hsa)
- Cbr3 (carbonyl reductase 3): marker via orthology, IEA based on CBR3 (Hsa)
- Nras (Nras proto-oncogene, GTPase): marker via orthology, IEA based on Nras (Rno)
- Tbx21 (T-box 21): marker via orthology, IEA based on Tbx21 (Rno)
- Stat4 (signal transducer and activator of transcription 4): implicated via orthology, IEA based on STAT4 (Hsa)
- Nat1 (N-acetyl transferase 1): implicated via orthology, IEA based on NAT2 (Hsa)
- Tlr2 (toll-like receptor 2): marker via orthology, IEA based on TLR2 (Hsa)
- Ptgs2 (prostaglandin-endoperoxide synthase 2): implicated via orthology, IEA based on Ptgs2 (Rno)
- Mir19a (microRNA 19a): marker via orthology, IEA based on MIR19A (Hsa)
- Ercc2 (excision repair cross-complementing rodent repair deficiency, complementation group 2): implicated via orthology, IEA based on ERCC2 (Hsa)
- Il18 (interleukin 18): implicated via orthology, IEA based on IL18 (Hsa)
- Akap11 (A kinase anchor protein 11): marker via orthology, IEA based on AKAP11 (Hsa)
- Ccl20 (C-C motif chemokine ligand 20): marker via orthology, IEA based on CCL20 (Hsa)
- Gstm3 (glutathione S-transferase, mu 3): implicated via orthology, IEA based on GSTM1 (Hsa)
- Ccl2 (C-C motif chemokine ligand 2): implicated via orthology, IEA based on CCL2 (Hsa)
- Gstt1 (glutathione S-transferase, theta 1): implicated via orthology, IEA based on GSTT1 (Hsa)
- Mmp2 (matrix metallopeptidase 2): marker via orthology, IEA based on MMP2 (Hsa)
- Ccr6 (C-C motif chemokine receptor 6): marker via orthology, IEA based on CCR6 (Hsa)
- Erbb2 (erb-b2 receptor tyrosine kinase 2): marker via orthology, IEA based on Erbb2 (Rno)
- Fgfr1 (fibroblast growth factor receptor 1): marker via orthology, IEA based on Fgfr1 (Rno)
- Gstm1 (glutathione S-transferase, mu 1): implicated via orthology, IEA based on GSTM1 (Hsa)
- Mir155 (microRNA 155): marker via orthology, IEA based on MIR155 (Hsa)
- Ccl12 (C-C motif chemokine ligand 12): implicated via orthology, IEA based on CCL2 (Hsa)
- Cdkn1a (cyclin dependent kinase inhibitor 1A): marker via orthology, IEA based on CDKN1A (Hsa)
- Dnmt3b (DNA methyltransferase 3B): marker via orthology, IEA based on DNMT3B (Hsa) | implicated via orthology, IEA based on DNMT3B (Hsa)
- Gstm2 (glutathione S-transferase, mu 2): implicated via orthology, IEA based on GSTM1 (Hsa)
- Fubp1 (far upstream element (FUSE) binding protein 1): marker via orthology, IEA based on FUBP1 (Hsa)
- Ccr2 (C-C motif chemokine receptor 2): implicated via orthology, IEA based on CCR2 (Hsa)
- Tlr9 (toll-like receptor 9): marker via orthology, IEA based on TLR9 (Hsa)
- Nat2 (N-acetyltransferase 2 (arylamine N-acetyltransferase)): implicated via orthology, IEA based on NAT2 (Hsa)
- Hras (Hras proto-oncogene, GTPase): marker via orthology, IEA based on Hras (Rno)
- Plau (plasminogen activator, urokinase): implicated via orthology, IEA based on PLAU (Hsa)
- Trp53 (transformation related protein 53): implicated via orthology, IEA based on TP53 (Hsa) | marker via orthology, IEA based on TP53 (Hsa), Tp53 (Rno)
- Gstm6 (glutathione S-transferase, mu 6): implicated via orthology, IEA based on GSTM1 (Hsa)
- Xrcc1 (X-ray repair complementing 1): implicated via orthology, IEA based on XRCC1 (Hsa)
